# tail bend angle decreased WBPhenotype:0002290

Organism: Caenorhabditis elegans
Source: WormEnrichr library Phenotypes WormBase 2018
Set type: genes associated with a phenotype

Genes (54):
unc-77 flp-13 acr-19 21ur-2262 T19C4.12 21ur-14100 flp-3 ins-16 odr-3 ser-7 daf-5 nlp-2 T19C4.t1 lin-39 T19C4.19 21ur-8078 flp-10 W07E11.1 ins-18 snf-4 unc-40 tyra-2 gar-2 sma-3 21ur-5158
21ur-4260 dnc-1 snf-2 T01B6.1 unc-98 flp-33 npr-20 tom-1 M01A10.7 flp-11 gpa-1 unc-31 snf-7 21ur-4646 unc-80 T19C4.17 21ur-7268 ZK1010.t1 pkc-1 unc-108 dpy-20 egl-23 ocr-4 unc-8 flp-28
ric-19 egl-37 dat-1 nlp-17
